BRDT (Homo sapiens): relations recorded in curated interaction databases

BRDT interacts with ACTL6A (BioGRID) [PMID 30554943]; BANF1 (BioGRID) [PMID 30554943]; BRD2 (BioGRID) [PMID 31753913]; BRD4 (BioGRID) [PMID 31753913]; CCNT1 (BioGRID) [PMID 17690245, 30554943]; CCNT2 (BioGRID) [PMID 30554943]; CDK9 (BioGRID) [PMID 17690245, 30554943]; CHD8 (BioGRID) [PMID 30554943]; CHTOP (BioGRID) [PMID 30554943]; CMTR1 (BioGRID) [PMID 30554943]; CROCC (BioGRID) [PMID 30554943]; CSNK2A2 (BioGRID) [PMID 30554943]; CSNK2B (BioGRID) [PMID 30554943]; DACH1 (BioGRID) [PMID 30554943]; DCTN4 (BioGRID) [PMID 30554943]; DDX23 (BioGRID) [PMID 30554943]; DHX40 (BioGRID) [PMID 30554943]; DHX57 (BioGRID) [PMID 30554943]; DNAJC9 (BioGRID) [PMID 30554943]; DYNC1LI1 (BioGRID) [PMID 30554943]; E2F6 (BioGRID) [PMID 23082233]; EPM2A (BioGRID) [PMID 30554943]; ERCC2 (BioGRID) [PMID 30554943]; ERCC3 (BioGRID) [PMID 30554943]; FBXW8 (BioGRID) [PMID 31343991].
BRDT interacts with FLII (BioGRID) [PMID 30554943]; GTF2H4 (BioGRID) [PMID 30554943]; GTF3C1 (BioGRID) [PMID 30554943]; H1-0 (BioGRID) [PMID 30554943]; HP1BP3 (BioGRID) [PMID 30554943]; KIF2A (BioGRID) [PMID 30554943]; KRT17 (BioGRID) [PMID 30554943]; MCM2 (BioGRID) [PMID 25963833]; MED19 (BioGRID) [PMID 30554943]; METTL14 (BioGRID) [PMID 30554943]; NELFA (BioGRID) [PMID 30554943]; NELFB (BioGRID) [PMID 30554943]; NELFCD (BioGRID) [PMID 30554943]; NELFE (BioGRID) [PMID 30554943]; NOP56 (BioGRID) [PMID 30554943]; NOVA2 (BioGRID) [PMID 30554943]; NSD3 (BioGRID) [PMID 30554943]; NUDT21 (BioGRID) [PMID 30554943]; NUMA1 (BioGRID) [PMID 30554943]; OBI1 (BioGRID) [PMID 30554943]; PNN (BioGRID) [PMID 30554943]; POLDIP3 (BioGRID) [PMID 30554943]; POU5F1 (BioGRID) [PMID 26687479]; PSIP1 (BioGRID) [PMID 30554943]; PWWP2B (BioGRID) [PMID 30554943].
BRDT interacts with RANBP10 (BioGRID) [PMID 30554943]; RBM33 (BioGRID) [PMID 30554943]; RIPK1 (BioGRID) [PMID 30554943]; RPL36 (BioGRID) [PMID 30554943]; RPS26 (BioGRID) [PMID 30554943]; SH3GLB2 (BioGRID) [PMID 30554943]; SLC25A6 (BioGRID) [PMID 30554943]; SMARCA4 (BioGRID) [PMID 30554943]; SMARCB1 (BioGRID) [PMID 30554943]; SMARCC1 (BioGRID) [PMID 30554943]; SMARCC2 (BioGRID) [PMID 30554943]; SMARCD1 (BioGRID) [PMID 30554943]; SRRM1 (BioGRID) [PMID 30554943]; SRSF9 (BioGRID) [PMID 30554943]; TAF5 (BioGRID) [PMID 30554943]; TAF6 (BioGRID) [PMID 30554943]; TAF7 (BioGRID) [PMID 30554943]; TAF8 (BioGRID) [PMID 30554943]; TBR1 (BioGRID) [PMID 30554943]; TCERG1 (BioGRID) [PMID 30554943]; TMCO1 (BioGRID) [PMID 30554943]; TMEM214 (BioGRID) [PMID 30554943]; TP53 (BioGRID) [PMID 30554943]; URI1 (BioGRID) [PMID 30554943]; VAV2 (IntAct/BioGRID) [PMID 18654987].
BRDT interacts with ZNF592 (BioGRID) [PMID 30554943]; ZRANB1 (BioGRID) [PMID 35944360].